# ZNF280B (zinc finger protein 280B)

Organism: Homo sapiens
Source: ChEA3 tissue library, cervix
Content: genes co-expressed with the factor in samples of this tissue

Co-expressed genes (300):
HEPACAM, ZNF688, RP11-451G4.2, SHOX, RP11-354K4.1, RSRC1, DAW1, MORN3, CELF4, LIN52, RHD, CSF2RA, ANKS4B, RP11-154D6.2, CNKSR2, NEUROD1, RBFOX3, RP4-569D19.5, AICDA, PCDH9, GPR83, PTGIR, MARVELD2, ZNF414, CABYR,
RND1, PARD6B, CRPPA, DPP6, NANOG, RP5-994D16.11, DPPA4, RAB12, BTBD7P1, NIFKP4, SCRG1, RP11-38O23.4, ATP8A2, KLLN, MARVELD3, SLC15A1, MS4A10, SYT14, STAG2, HS3ST3B1, RP11-217O12.1, FAM124A, BCL10, GPLD1, FGF8,
FKBP9P1, ZNF570, LYPD4, ZNF333, MIR9-1HG, SLC60A2P1, PIGX, RP11-349N19.2, RSPH10B2, C9orf78, GPR35, CNDP1, NEK5, PDE11A, SLC36A3, SLC41A2, GPM6B, RPL22P11, CRB1, SLC29A4, AC013470.6, CD3G, KLHDC1, STRIP2, CACNA1A,
COMP, U2AF1L4, OR8B7P, SLC25A48, HMGN1P14, RP11-93O17.2, BTBD9, DOK2, C16orf54, SLC26A4, VRK3, PPIL6, IL12RB1, MMACHC, ZSWIM1, CCNDBP1, GCM1, AFMID, PAX5, FBXO48, PPARA, CACNA1D, CNR2, NOVA1, MIX23,
ARID3A, ZNF483, ELAVL3, FGD5P1, HIF3A, RP11-15G8.1, BROX, AC000367.1, ADAM5, PPIAL4G, MYO3B, AC008686.1, AC083899.1, ITPRIPL1, RPS3AP46, LLNLF-187D8.1, GSDMA, ABC7-42418200C9.1, NKX3-1, FAM234B, RP11-44M6.3, TRMT9B, CCDC170, USP27X, FAM76A,
RP11-266L9.1, ICA1L, AC004386.4, NOVA2, FRMPD1, RP5-928E24.4, PSG2, ABHD17AP9, AGGF1P4, AL050303.12, AP006288.1, BNIP3P6, CH17-184J24.5, CH17-60O17.4, EI24P1, ELL2P4, FAM218BP, FTLP16, GSTA12P, GZMOP, HNRNPDP2, JCHAINP1, IGLVIV-53, IL25, KIR3DL1,
KRTAP10-11, KRTAP8-1, MARK2P10, MRPL57P6, MS4A13, MTCO3P41, MTND4LP31, MTND4P18, NANOGP3, OR4A5, OR4A50P, OR4C13, OR4K5, OR4R2P, OR51N1P, OR52E1, OR5AK3P, OR5D17P, OR5I1, OR5M13P, OR9K2, RARRES2P3, RARRES2P7, RP1-21P18.1, RP1-57E3.1,
RP11-104C4.2, RP11-167P23.2, RP11-179G8.1, RP11-192B18.1, RP11-21C4.5, RP11-272M24.2, RP11-313I2.6, RP11-321E2.11, RP11-323K10.1, RP11-368M16.8, RP11-390F10.3, RP11-408E1.1, RP11-40H19.1, RP11-497J7.1, RP11-541H12.1, RP11-560L11.1, RP11-569H17.1, RP11-56P9.6, RP11-56P9.8, RP11-707M1.9, RP11-93B21.1, RP11-97F8.1, RP13-147D17.1, RP3-437C15.2, RP4-801G22.2,
RP5-926E3.1, RP6-60B16.1, RPEP5, RPS14P7, TRAV8-7, TRIM51CP, UBA52P9, UBE2V1P11, VN1R33P, VN1R68P, AARS1P1, ABC12-47043100G14.2, ABC9-43961700F1.1, ABCB10P1, ABHD17AP8, AC002127.2, AC004386.3, AC004866.1, AC005042.1, AC005176.3, AC005357.1, AC005626.3, AC006070.12, AC006133.3, AC006133.7,
AC006328.1, AC006335.10, AC006335.6, AC006366.3, AC006390.4, AC006445.1, AC006499.9, AC006987.5, AC006989.2, AC007115.3, AC007274.2, AC007274.5, AC007322.1, AC007322.3, AC007322.5, AC007322.7, AC007742.3, AC007967.3, AC007967.4, AC008173.1, AC008622.1, AC008641.1, AC008746.10, AC008984.5, AC009121.1,
AC009161.1, AC009237.13, LINC03052, AC009237.4, AC009237.5, AC009237.6, AC009491.1, AC009491.2, AC009494.3, AC009892.2, AC009892.5, AC009892.9, AC009947.2, AC009965.1, AC010086.5, AC010141.1, AC010141.4, AC010141.6, AC010141.8, AC010153.3, AC010518.2, AC010518.3, AC010655.1, AC010731.6, AC011233.2,
AC011380.1, AC011998.2, AC012005.2, AC012075.1, AC012363.1, AC013269.5, AC013442.1, AC016694.2, AC016734.1, AC016907.2, AC016991.1, AC017019.1, AC018880.2, AC018892.8, AC018902.1, AC019185.3, AC022210.1, AC023128.2, AC023274.4, AC023274.6, AC024361.1, AC026449.1, AC037482.2, AC053503.2, AC055866.1
